Gene list: sb203580
Species: Homo sapiens
Database: Harmonizome dataset GeneRIF Biological Term Annotations
Set type: biological term
Association: gene-biological term associations from literature-supported statements describing functions of genes
Measurement: association by literature curation

Genes (9):
- RETN (resistin)
- F3 (coagulation factor III, tissue factor)
- MAP3K11 (mitogen-activated protein kinase kinase kinase 11)
- HBG1 (hemoglobin subunit gamma 1)
- MAP2K7 (mitogen-activated protein kinase kinase 7)
- EIF4E (eukaryotic translation initiation factor 4E)
- CD40 (CD40 molecule)
- MAPK14 (mitogen-activated protein kinase 14)
- MMP2 (matrix metallopeptidase 2)
